Organism: Macaca mulatta
Source: Gene Ontology annotations
Aspect: biological process
Further genes annotated only to more specific terms: 1230
Evidence codes: IBA biological aspect of ancestor; IEA electronic annotation; ISS sequence or structural similarity

Genes annotated directly (1):
- TGFA (transforming growth factor alpha): involved in, IEA; ISS

Genes annotated directly: involved in, IEA (121):
- ARRB1 (arrestin beta 1)
- MAP3K1 (mitogen-activated protein kinase kinase kinase 1)
- GHRHR (growth hormone releasing hormone receptor)
- ADGRL1 (adhesion G protein-coupled receptor L1)
- ADGRV1 (adhesion G protein-coupled receptor V1)
- PKD2 (polycystin 2, transient receptor potential cation channel)
- MLKL (mixed lineage kinase domain like pseudokinase)
- LILRA1 (leukocyte immunoglobulin-like receptor, subfamily A (with TM domain), member 1)
- CD36 (CD36 molecule)
- ADGRG6 (adhesion G protein-coupled receptor G6)
- EDN1 (endothelin 1)
- LRRK2 (leucine rich repeat kinase 2)
- ADGRL4 (adhesion G protein-coupled receptor L4)
- ADGRD1 (adhesion G protein-coupled receptor D1)
- IL27RA (interleukin 27 receptor subunit alpha)
- LILRB4 (leukocyte immunoglobulin like receptor B4)
- ERBB4 (erb-b2 receptor tyrosine kinase 4)
- PKD1 (polycystin 1, transient receptor potential channel interacting)
- CALCR (calcitonin receptor)
- CXCR2 (C-X-C motif chemokine receptor 2)
- FPR2 (formyl peptide receptor 2)
- CELSR3 (cadherin EGF LAG seven-pass G-type receptor 3)
- EPGN (epithelial mitogen)
- CXCR1 (C-X-C motif chemokine receptor 1)
- TRPA1 (transient receptor potential cation channel subfamily A member 1)
- MRGPRX1 (MAS-related GPR, member X1)
- ADGRE1 (adhesion G protein-coupled receptor E1)
- CRHR2 (corticotropin releasing hormone receptor 2)
- ADGRD2 (adhesion G protein-coupled receptor D2)
- PIK3CD (phosphatidylinositol-4,5-bisphosphate 3-kinase catalytic subunit delta)
- AGTR2 (angiotensin II receptor type 2)
- GLP2R (glucagon like peptide 2 receptor)
- CBLB (Cbl proto-oncogene B)
- GPR157 (G protein-coupled receptor 157)
- VIPR1 (vasoactive intestinal peptide receptor 1)
- ADGRL2 (adhesion G protein-coupled receptor L2)
- FZD2 (frizzled class receptor 2)
- COL4A3 (collagen type IV alpha 3 chain)
- FZD4 (frizzled class receptor 4)
- IL1A (interleukin 1 alpha)
- CDH5 (cadherin 5)
- FZD3 (frizzled class receptor 3)
- CD8A (CD8 subunit alpha)
- F2 (coagulation factor II, thrombin)
- CBL (Cbl proto-oncogene)
- FZD1 (frizzled class receptor 1)
- TICAM1 (TIR domain containing adaptor molecule 1)
- ADGRL3 (adhesion G protein-coupled receptor L3)
- GLP1R (glucagon like peptide 1 receptor)
- CD274 (CD274 molecule)
- ADGRF4 (adhesion G protein-coupled receptor F4)
- FZD6 (frizzled class receptor 6)
- VAV1 (vav guanine nucleotide exchange factor 1)
- GCGR (glucagon receptor)
- TYROBP (transmembrane immune signaling adaptor TYROBP)
- CD79A (CD79a molecule)
- LOC100424418 (leukocyte immunoglobulin-like receptor subfamily A member 6)
- CXCR3 (C-X-C motif chemokine receptor 3)
- HFE (homeostatic iron regulator)
- ADGRE5 (adhesion G protein-coupled receptor E5)
- ADGRG3 (adhesion G protein-coupled receptor G3)
- ITGB8 (integrin subunit beta 8)
- CXCL13 (C-X-C motif chemokine ligand 13)
- CALCRL (calcitonin receptor like receptor)
- ADGRG4 (adhesion G protein-coupled receptor G4)
- CD79B (CD79b molecule)
- PTK2B (protein tyrosine kinase 2 beta)
- CD247 (CD247 molecule)
- ADGRG7 (adhesion G protein-coupled receptor G7)
- SMO (smoothened, frizzled class receptor)
- PTH1R (parathyroid hormone 1 receptor)
- FLT3 (fms related receptor tyrosine kinase 3)
- KHDRBS1 (KH RNA binding domain containing, signal transduction associated 1)
- LILRA2 (leukocyte immunoglobulin-like receptor, subfamily A (with TM domain), member 2)
- CBLC (Cbl proto-oncogene C)
- RNF31 (ring finger protein 31)
- ADCYAP1R1 (ADCYAP receptor type I)
- DOK1 (docking protein 1)
- FCER1G (Fc epsilon receptor Ig)
- ADGRB3 (adhesion G protein-coupled receptor B3)
- ADGRG1 (adhesion G protein-coupled receptor G1)
- FZD5 (frizzled class receptor 5)
- SPG21 (SPG21 abhydrolase domain containing, maspardin)
- CELSR1 (cadherin EGF LAG seven-pass G-type receptor 1)
- VIPR2 (vasoactive intestinal peptide receptor 2)
- AGER (advanced glycosylation end-product specific receptor)
- MAP2K4 (mitogen-activated protein kinase kinase 4)
- CELSR2 (cadherin EGF LAG seven-pass G-type receptor 2)
- TSPAN12 (tetraspanin 12)
- ADGRG2 (adhesion G protein-coupled receptor G2)
- LILRAB (leukocyte immunoglobulin-like receptor, subfamily A, member b)
- CRHR1 (corticotropin releasing hormone receptor 1)
- IL18 (interleukin 18)
- ADGRF5 (adhesion G protein-coupled receptor F5)
- SCTR (secretin receptor)
- NUP62 (nucleoporin 62)
- ITGB2 (integrin subunit beta 2)
- TF (transferrin)
- CLEC1B (C-type lectin domain family 1 member B)
- FZD8 (frizzled class receptor 8)
- ADGRE2 (adhesion G protein-coupled receptor E2)
- ADGRB2 (adhesion G protein-coupled receptor B2)
- EDN3 (endothelin 3)
- FZD10 (frizzled class receptor 10)
- ADGRF3 (adhesion G protein-coupled receptor F3)
- PTH2R (parathyroid hormone 2 receptor)
- LILRB1 (leukocyte immunoglobulin like receptor B1)
- GIPR (gastric inhibitory polypeptide receptor)
- DOK2 (docking protein 2)
- TEK (TEK receptor tyrosine kinase)
- TFRC (transferrin receptor)
- LOC695256 (leukocyte immunoglobulin-like receptor subfamily B member 5)
- THY1 (Thy-1 cell surface antigen)
- ADGRG5 (adhesion G protein-coupled receptor G5)
- ADGRB1 (adhesion G protein-coupled receptor B1)
- LILRB3 (leukocyte immunoglobulin like receptor B3)
- FZD7 (frizzled class receptor 7)
- ADGRF1 (adhesion G protein-coupled receptor F1)
- TSHR (thyroid stimulating hormone receptor)
- LILRA3 (leukocyte immunoglobulin like receptor A3)
- FZD9 (frizzled class receptor 9)

Genes annotated directly: involved in, IBA (91):
- A0A5F8AMQ9
- MAPK3 (mitogen-activated protein kinase 3)
- A0A5F8A4N6
- MS4A6E (membrane spanning 4-domains A6E)
- A0A1D5QXD4
- A0A5F8A7A9
- A0A5F7Z9P7
- A0A5F8A2S9
- LOC100425060
- MS4A18 (membrane spanning 4-domains A18)
- LAG3 (lymphocyte activating 3)
- A0A5F8ABN0
- A0A5F7Z9Z0
- MILR1 (mast cell immunoglobulin like receptor 1)
- MS4A13 (membrane spanning 4-domains A13)
- CKAP4 (cytoskeleton associated protein 4)
- A0A5F7ZLE2
- LOC114669832
- A0A5F7ZUL0
- LOC100423855 (uncharacterized LOC100423855)
- MAPK1 (mitogen-activated protein kinase 1)
- CD40LG (CD40 ligand)
- IL40 (interleukin 40)
- A0A5F8ATE6
- FCRL6 (Fc receptor like 6)
- A0A5F8A2Q1
- FCRL3 (Fc receptor like 3)
- TNFSF11 (TNF superfamily member 11)
- A0A5F8A2V9
- A0A5F8ACV7
- MS4A14 (membrane spanning 4-domains A14)
- SPN (sialophorin)
- A0A5F8AJM4
- A0A5F7ZC26
- TNFSF15 (TNF superfamily member 15)
- FCGR1A (Fc gamma receptor Ia)
- FCER1A (Fc epsilon receptor Ia)
- A0A5F7ZR17
- MS4A5 (membrane spanning 4-domains A5)
- A0A5F7ZM54
- IL1RAPL2 (interleukin 1 receptor accessory protein like 2)
- A0A5F8AUQ4
- IL1RAPL1 (interleukin 1 receptor accessory protein like 1)
- MS4A1 (membrane spanning 4-domains A1)
- F7H9N7
- A0A5F8AVN8
- A0A1D5QN33
- A0A5F7ZGT2
- LTB (lymphotoxin beta)
- TRAF4 (TNF receptor associated factor 4)
- P2RX7 (purinergic receptor P2X 7)
- A0A5F7Z944
- TRAF5 (TNF receptor associated factor 5)
- FCRL5 (Fc receptor like 5)
- A0A5F7ZJL1
- MS4A15 (membrane spanning 4-domains A15)
- A0A5F7ZIN3
- A0A5F8ARU2
- F6WGT3
- TRBV14
- TNFSF10 (TNF superfamily member 10)
- A0A5F7ZHG8
- IL36R (interleukin 36 receptor)
- MS4A10 (membrane spanning 4-domains A10)
- FCRL1 (Fc receptor like 1)
- TNFSF14 (TNF superfamily member 14)
- A0A5F8A5S8
- MS4A6A (membrane spanning 4-domains A6A)
- A0A5F7ZWJ4
- A0A1D5QMZ3
- FCRL4 (Fc receptor like 4)
- TRAF3 (TNF receptor associated factor 3)
- FCRL2 (Fc receptor like 2)
- MS4A7 (membrane spanning 4-domains A7)
- A0A5F8ABI0
- FCGR3 (Fc gamma receptor III)
- LTA (lymphotoxin alpha)
- A0A5F8AMV5
- MS4A2 (membrane spanning 4-domains A2)
- MS4A8 (membrane spanning 4-domains A8)
- IL1R2 (interleukin 1 receptor type 2)
- A0A5F8ALT1
- FCGR2A (Fc gamma receptor IIa)
- FCRLB (Fc receptor like B)
- A0A5F8AKQ7
- A0A5F8AHY6
- TRBV11-2
- FCRLA (Fc receptor like A)
- A0A5F8AD60
- PRL (prolactin)
- A0A5F8AMX8

Genes annotated directly: involved in, IBA; IEA (5):
- CD3D (CD3 delta subunit of T-cell receptor complex)
- CD3E (CD3 epsilon subunit of T-cell receptor complex)
- CD3G (CD3 gamma subunit of T-cell receptor complex)
- ADGRA3 (adhesion G protein-coupled receptor A3)
- GAS6 (growth arrest specific 6)

Genes annotated directly: involved in, IEA; IBA (4):
ADGRA2, PECAM1, ADGRA1, GPHA2

GO term: cell surface receptor signaling pathway
The series of molecular signals initiated by an extracellular ligand binding to a receptor located on the cell surface. The pathway ends with regulation of a downstream cellular process, e.g. transcription.
Identifier: GO:0007166
Synonyms: cell surface receptor linked signal transduction; cell surface receptor linked signaling pathway; cell surface receptor linked signalling pathway
Parent terms: is a signal transduction
Child terms with annotated genes: immune response-regulating cell surface receptor signaling pathway (210); enzyme-linked receptor protein signaling pathway (456); glutamate receptor signaling pathway (36); Notch signaling pathway (48); smoothened signaling pathway (42); integrin-mediated signaling pathway (62); Toll signaling pathway (7); Wnt signaling pathway (102); cytokine-mediated signaling pathway (345); CD40 signaling pathway (10); lipopolysaccharide-mediated signaling pathway (18); positive regulation of integrin activation by cell surface receptor linked signal transduction (1); Roundabout signaling pathway (4); purinergic nucleotide receptor signaling pathway (28); Fas signaling pathway (2); netrin-activated signaling pathway (6); reelin-mediated signaling pathway (3); apolipoprotein A-I-mediated signaling pathway (4); collagen-activated signaling pathway (10); neurotrophin signaling pathway (10); adenylate cyclase-activating G protein-coupled bile acid receptor signaling pathway (2); neuropilin signaling pathway (3); urokinase plasminogen activator signaling pathway (1); semaphorin-plexin signaling pathway (46); extrinsic apoptotic signaling pathway (57); cell surface receptor signaling pathway via STAT (52); chemical synaptic transmission, postsynaptic (42); Norrin signaling pathway (3); CD27 signaling pathway (5)
